oxidoreductase activity, acting on the aldehyde or oxo group of donors, disulfide as acceptor
Drosophila melanogaster, Gene Ontology annotations

Catalysis of an oxidation-reduction (redox) reaction in which an aldehyde or ketone (oxo) group acts as a hydrogen or electron donor and reduces a disulfide.

Identifier: GO:0016624
Synonyms: oxidoreductase activity, acting on the aldehyde or oxo group of donors, disulphide as acceptor
Parent terms: is a oxidoreductase activity, acting on the aldehyde or oxo group of donors
Child terms with annotated genes: branched-chain 2-oxo acid dehydrogenase activity (2); oxoglutarate dehydrogenase (succinyl-transferring) activity (2); pyruvate dehydrogenase (acetyl-transferring) activity (3); 2-oxoadipate dehydrogenase activity (1)
Aspect: molecular function
Evidence codes: IEA electronic annotation

Genes annotated directly: enables, IEA (6):
- Pdha (Pyruvate dehydrogenase E1 alpha subunit)
- CG7024 (uncharacterized protein)
- CG33791 (uncharacterized protein)
- BckdhA (Branched chain keto acid dehydrogenase E1 subunit alpha)
- Ogdh (Oxoglutarate dehydrogenase)
- CG1544 (uncharacterized protein)

Further genes annotated to more specific terms (2):
- Pdhb (Pyruvate dehydrogenase E1 beta subunit)
- BckdhB (Branched chain keto acid dehydrogenase E1 subunit beta)
